Organism: Gallus gallus
Source: miEAA, miRBase Seed family mature

microRNAs (1):
gga-miR-6685-3p

microRNA set: GGUGACG
